carrier
Homo sapiens, Harmonizome dataset GeneRIF Biological Term Annotations

Set type: biological term
Association: gene-biological term associations from literature-supported statements describing functions of genes
Measurement: association by literature curation

Genes (294):
ABCA4, ABCB1, ABCC8, ACE, ADAMTS13, ADRB1, ADRB2, AKAP8, ALB, ALOX12B, ALPL, ANGPT2, APOB, APOE, APOH, APOL1, AQP9, AR, ARF1, ARX, ATP7B, AURKC, AVP, BBS2, BDNF,
BID, BLMH, BRCA1, BRCA2, BSG, CALCA, CAPN10, CASP10, CASP9, CBS, CCL2, CCL5, CCR2, CCR5, CD14, CD209, CD22, CD3E, CD8A, CDC20, CDH1, CDKN2A, CETP, CFTR, CGB5,
CHEK2, CHM, CHRNA4, CIITA, COMT, CPT1A, CRB1, CSH1, CTNS, CYBB, CYFIP1, CYFIP2, CYP21A2, CYP2A6, CYP2C19, CYP3A5, CYP4V2, DAPK1, DBH, DEFB103B, DMD, DRD2, DRD4, DSC2, DYNLRB1,
DYSF, EMD, ERBB2, ETFDH, F2, F5, F8, F9, FAAH, FASN, FDPS, FLG, FMR1, FOLR1, FOXO3, FOXP3, GAA, GALT, GAMT, GBA1, GHRL, GJB1, GJB2, GJD2, GNAS,
GNB3, GNPTAB, GSTA1, GSTM2, GSTP1, GSTT2, GUCY2D, GZMM, HBA1, HBA2, HBB, HBD, HBE1, HEXA, HFE, HLA-A, HLA-B, HLA-DQB1, HLA-DRB1, HMOX1, HPR, HSD17B4, HSPA1B, HTT, ICAM1,
IGF1R, IKBKG, IL1B, IL1RN, IL2RG, IL6, INS, KCNE3, KCNH2, KIF6, KIR2DL4, KIR3DL2, KIR3DL3, KL, KLK3, KRAS, LCN1, LGALS3, LPIN1, LPL, LRRK2, LTF, MAPK13, MAPT, MC4R,
MCOLN1, MECP2, MECR, MEFV, MEN1, MFN2, MOCS3, MPC1, MSH2, MSH6, MTCH2, MTHFR, MTM1, MTTP, MUC2, MUC5AC, MUTYH, MVK, MYO1B, MYO7A, NDP, NEB, NEWENTRY, NF2, NHS,
NOD2, NOS2, NOS3, NOTCH3, NPHS2, NRG1, NTRK1, OGG1, OSCP1, OXSR1, OXTR, PINK1, PKHD1, PLAT, PLAU, PLAUR, PLIN3, PLP1, PODXL, PON1, POU3F4, PPIB, PRKCA, PRKCD, PRKN,
PSEN1, PTGS1, PTGS2, PTHLH, PTK2, RAC1, RET, RFC1, RLBP1, RPGR, RXRA, SCARB1, SCNN1A, SCP2, SDHB, SERPINE1, SGCB, SGK1, SGK3, SLC10A5, SLC12A3, SLC13A2, SLC19A1, SLC19A2, SLC1A2,
SLC1A7, SLC22A25, SLC22A4, SLC22A5, SLC22A6, SLC22A9, SLC25A1, SLC25A11, SLC25A13, SLC25A15, SLC25A17, SLC25A19, SLC25A2, SLC25A23, SLC25A24, SLC25A25, SLC25A33, SLC25A47, SLC26A2, SLC26A4, SLC26A7, SLC2A8, SLC36A1, SLC41A1, SLC46A1,
SLC4A1, SLC4A4, SLC5A1, SLC5A5, SLC6A14, SLC6A19, SLC6A3, SLC6A4, SLC6A8, SLC7A4, SLC7A5, SLC9A6, SLC9A7, SLCO2B1, SMN1, SMN2, SOD1, SP1, SRD5A2, STARD5, TARDBP, TF, TFAP2A, TFAP2B, TFAP2C,
THRB, TLR4, TNF, TOR1A, TP53, TRAPPC2, TTR, TYMP, UBE2C, UGT1A1, URM1, VEGFA, VSX2, VWF, WAS, WFS1, WNK1, XCL2, YWHAG
